Organism: Danio rerio
Source: Gene Ontology annotations
Aspect: biological process
Evidence codes: IMP mutant phenotype

Genes annotated directly (2):
- chd2 (chromodomain helicase DNA binding protein 2): acts upstream of or within, IMP PMID:39180515
- cln8 (CLN8 transmembrane ER and ERGIC protein): acts upstream of or within, IMP PMID:38763444

GO term: action potential initiation
The initiating cycle of an action potential. In vertebrate neurons this typically occurs at an axon hillock. Not all initiated axon potentials propagate.
Identifier: GO:0099610
Synonyms: action potential firing; action potential triggering
Parent terms: is a action potential
